Organism: Saccharomyces cerevisiae S288C
Source: Gene Ontology annotations
Aspect: molecular function
Evidence codes: IBA biological aspect of ancestor; IDA direct assay; IEA electronic annotation; IGI genetic interaction; IMP mutant phenotype

Genes annotated directly (40):
- ARC1 (Arc1p): enables, IDA PMID:11069915
- ARF3 (Arf family GTPase ARF3): enables, IMP (part of invasive growth in response to glucose limitation; has input BUD2) PMID:23783029
- ATG12 (Atg12p): enables, IDA PMID:23503366
- ATG18 (phosphoinositide binding protein ATG18): enables, IDA (has input ATG2) PMID:30911189
- ATG5 (Atg5p): enables, IDA PMID:23503366
- BMH1 (14-3-3 family protein BMH1): enables, IDA (has input NTH1) PMID:29087344
- BUD6 (formin-mediated actin nucleation enhancer): enables, IMP PMID:23671312
- BZZ1 (Bzz1p): enables, IMP PMID:16824951
- DCP1 (Dcp1p): enables, IDA (has input DCP2) PMID:16341225; IEA
- DRN1 (Drn1p): enables, IDA (has input DBR1) PMID:24919400
- GLC8 (PP1-complex regulatory subunit GLC8): enables, IDA PMID:12127071
- GLE1 (nucleoporin GLE1): enables, IDA PMID:16783364; IGI with DBP5 PMID:16783364; IMP PMID:16783364
- GSR1 (Gsr1p): enables, IDA (has input FKS1) PMID:41354657
- GTB1 (Gtb1p): enables, IMP PMID:16373354
- HRQ1 (ATP-dependent 3'-5' DNA helicase): enables, IDA (part of interstrand cross-link repair; has input PSO2) PMID:32371399
- MGS1 (ssDNA-dependent ATPase MGS1): enables, IDA PMID:16251400; IBA
- MNN4 (Mnn4p): enables, IMP (has input KTR6) PMID:9459307
- MTE1 (Mte1p): enables, IDA (has input MPH1) PMID:26966248
- NAP1 (histone chaperone NAP1): enables, IDA PMID:22308335
- PXR1 (telomerase inhibitor): enables, IMP (has input PRP43) PMID:24823796
- RAD9 (chromatin-binding protein RAD9): enables, IMP PMID:24302356
- RCL1 (rRNA-processing endoribonuclease): enables, IDA PMID:16307926
- RHO1 (Rho family GTPase RHO1): enables, IDA (part of regulation of cell wall (1->3)-beta-D-glucan biosynthetic process; has input FKS1) PMID:36949198; IDA (has input FKS1) PMID:37703377
- RIM1 (Rim1p): enables, IBA
- RMI1 (Rmi1p): enables, IDA PMID:17693398
- SDH8 (Sdh8p): enables, IMP PMID:24954416
- SGF11 (SAGA histone acetyltransferase complex subunit SGF11): enables, IDA PMID:18488019
- SGF73 (deubiquitination module subunit SGF73): enables, IDA PMID:18488019; IMP PMID:20434206
- SHC1 (Shc1p): enables, IGI with SKT5 (has input CHS3) PMID:11918806
- SKT5 (Skt5p): enables, IMP (has input CHS3) PMID:9234668
- SQS1 (Sqs1p): enables, IDA (regulates helicase activity) PMID:19927118; IMP (regulates helicase activity) PMID:19927118
- SRS2 (DNA helicase SRS2): enables, IDA (has input MUS81) PMID:25765656
- SUS1 (Sus1p): enables, IDA PMID:18488019
- THO1 (Tho1p): enables, IDA PMID:41543169
- TMA17 (Tma17p): enables, IDA (part of fatty acid biosynthetic process; occurs in fatty acid synthase complex) PMID:32160528
- TRM82 (Trm82p): enables, IMP PMID:12403464; IDA PMID:17382321
- TSC3 (Tsc3p): enables, IDA (has input LCB2; has input LCB1) PMID:10713067; IMP PMID:10713067
- UTP14 (Utp14p): enables, IDA (has input ECM16) PMID:26729466; IMP (has input ECM16) PMID:26729466; IBA
- VAC7 (Vac7p): enables, IGI with FAB1 PMID:11950935
- ZNG1 (GTP-dependent zinc transferase): enables, IDA (has input MAP1) PMID:35584675

Complexes and other annotated entities (1):
- Replication protein A complex: enables, IDA (part of regulation of catalytic activity; has input SGD:S000217801) PMID:39913192; IDA (part of regulation of catalytic activity; has input HFM1) PMID:41851108

Further genes annotated to more specific terms (110):
AGE1 AGE2 AMA1 ASF1 ATG17 BAG7 BEM1 BEM2 BEM3 BFA1 BLM10 BPH1 BRO1 BUB2 BUD2 BUR2 CDC20 CDH1 CIN1 CIN2 CKS1 CTK2 CUE1 DBF4 DCS1
DDC1 DNA2 DPB11 DPB2 DPB3 DPB4 DPM2 ECM25 FRQ1 GCN1 GCS1 GLO3 GTS1 GYL1 GYP1 GYP5 GYP6 GYP7 GYP8 HOP2 HYM1 IML1 IQG1 IRA1 IRA2
LRG1 LST4 LST7 LST8 MAS2 MDM20 MDR1 MND1 MOB1 MOB2 MSB3 MSB4 NAT1 NEL1 NET1 NPR2 PEX12 PEX22 POL30 PRE1 PSY2 PUP3 RGA1 RGA2 RGD1
RGD2 RGD3 RGS2 RHB1 RNA1 RPP1A RPP1B RPP2A RPP2B RRD1 RRD2 RTS1 SAC7 SAE2 SDS22 SEC23 SED4 SLI15 SNF4 SPO13 SPS18 SRO7 SRO77 SSK1 SSP2
SST2 STD1 TFB3 TFG1 TIF5 TIP41 TOF2 TRM112 VPS75 YPI1

GO term: enzyme activator activity
A molecular function regulator that increases a catalytic activity.
Identifier: GO:0008047
Parent terms: is a enzyme regulator activity; is a molecular function activator activity
Child terms with annotated genes: GTPase activator activity (47); acetyltransferase activator activity (4); peptidase activator activity (5); kinase activator activity (27); phosphatase activator activity (11); DNA polymerase processivity factor activity (4); lipase activator activity (1); ubiquitin-protein transferase activator activity (6); recombinase activator activity (2); tRNA methyltransferase activator activity (1); guanyl nucleotide exchange factor activator activity (1); nuclease activator activity (3)
